Organism: Xenopus tropicalis
Source: Alliance of Genome Resources curated wild-type expression

Genes expressed here (44):
- adamts9 (ADAM metallopeptidase with thrombospondin type 1 motif 9): (NF stage 27, RNA in situ) PMID:29935379
- akirin2 (akirin 2): (NF stage 29 and 30, RNA in situ) PMID:28193841
- bmp4 (bone morphogenetic protein 4): (NF stage 27, RNA in situ) PMID:11677055
- bop1 (BOP1 ribosomal biogenesis factor): (NF stage 28, RNA in situ) PMID:21089078
- csnk1g1 (casein kinase 1 gamma 1): (NF stage 20 to 28, RNA in situ) PMID:18472403
- csnk2b (casein kinase 2 beta): (NF stage 33 and 34, RNA in situ) PMID:21089078
- dcun1d3 (DCN1, defective in cullin neddylation 1, domain containing 3): (NF stage 29 and 30, RNA in situ) PMID:15763210
- ddx43 (DEAD-box helicase 43): (NF stage 28, RNA in situ) PMID:21089078
- dnah9 (dynein, axonemal, heavy chain 9): (NF stage 28, RNA in situ) PMID:32631816
- epha4 (EPH receptor A4): (NF stage 24, RNA in situ) PMID:21726669; (NF stage 28, RNA in situ) PMID:21726669
- etv1 (ETS variant transcription factor 1): (NF stage 29 and 30, RNA in situ) PMID:15763210
- fgf14 (fibroblast growth factor 14): (NF stage 40, RNA in situ) PMID:19322767
- fgf22 (fibroblast growth factor 22): (NF stage 28, RNA in situ) PMID:19322767
- fgf23 (fibroblast growth factor 23, gene 1): (NF stage 23, RNA in situ) PMID:19322767; (NF stage 23 to 28, RNA in situ) PMID:19322767
- fgf7 (fibroblast growth factor 7): (NF stage 35 and 36, RNA in situ) PMID:19322767; (NF stage 28 to 40, RNA in situ) PMID:19322767; 2 more
- fgf8 (fibroblast growth factor 8): (NF stage 22, RNA in situ) PMID:16554360; (NF stage 28, RNA in situ) PMID:19322767
- fgfr1 (fibroblast growth factor receptor 1): (NF stage 28, RNA in situ) PMID:19322767
- fgfr3 (fibroblast growth factor receptor 3 (achondroplasia, thanatophoric dwarfism)): (NF stage 35 and 36, RNA in situ) PMID:19322767; (NF stage 40, RNA in situ) PMID:19322767; 1 more
- fgfr4 (fibroblast growth factor receptor 4): (NF stage 23, RNA in situ) PMID:19322767
- gata4 (GATA binding protein 4): (NF stage 28, RNA in situ) PMID:15763210
- gnaq (guanine nucleotide binding protein (G protein), q polypeptide): (NF stage 28, RNA in situ) PMID:15763210
- igfbp1 (insulin like growth factor binding protein 1): (NF stage 25, RNA in situ) PMID:25896207; (NF stage 20 to 66, RNA in situ) PMID:25896207
- ndrg1 (N-myc downstream regulated 1): (NF stage 23, RNA in situ) PMID:26864492
- ndrg3 (NDRG family member 3): (NF stage 23, RNA in situ) PMID:26864492
- nek2l (NIMA-related kinase 2 like): (NF stage 27, RNA in situ) PMID:26493400
- nucks1 (nuclear casein kinase and cyclin-dependent kinase substrate 1): (NF stage 28, RNA in situ) PMID:15763210
- osr1 (odd-skipped related transcription factor 1): (NF stage 28, RNA in situ) PMID:22791896
- osr2 (odd-skipped related transcription factor 2): (NF stage 28, RNA in situ) PMID:22791896
- pa2g4 (proliferation-associated 2G4): (NF stage 28, RNA in situ) PMID:21089078
- phf20l1 (PHD finger protein 20 like 1): (NF stage 20 to 28, RNA in situ) PMID:18472403
- prkaca (protein kinase, cAMP-dependent, alpha catalytic subunit): (NF stage 29 and 30, RNA in situ) PMID:15763210
- pxdn (peroxidasin): (NF stage 27, RNA in situ) PMID:15614763; (NF stage 23 to 27, RNA in situ) PMID:15614763
- rspo3 (R-spondin 3): (NF stage 28 to 35/36, RNA in situ) PMID:25156440
- shh (sonic hedgehog): (NF stage 51 to 52, RNA in situ) PMID:26605062
- sox8 (SRY-box 8): (NF stage 22, RNA in situ) PMID:20206618; (NF stage 29 and 30, RNA in situ) PMID:20206618
- srd5a3 (steroid 5 alpha-reductase 3): (NF stage 25, RNA in situ) PMID:27373510
- srsf12 (serine/arginine-rich splicing factor 12): (NF stage 29 and 30, RNA in situ) PMID:15763210
- srsf7 (serine/arginine-rich splicing factor 7): (NF stage 28 to 35/36, RNA in situ) PMID:15763209
- sulf1 (sulfatase 1): (NF stage 23, RNA in situ) PMID:20206618; (NF stage 26, RNA in situ) PMID:20206618
- supt6h (SPT6 homolog, histone chaperone): (NF stage 20 to 28, RNA in situ) PMID:18472403
- tbx2 (T-box 2): (NF stage 26, RNA in situ) PMID:16477648
- tcf7 (transcription factor 7): (NF stage 21 to 24, RNA in situ) PMID:12711535; (NF stage 24, RNA in situ) PMID:12711535; 1 more
- twist2 (twist family bHLH transcription factor 2): (NF stage 52 to 54, RNA in situ) PMID:16470627; (NF stage 51, RNA in situ) PMID:16470627
- xkr9 (X-linked Kx blood group related 9): (NF stage 20 to 28, RNA in situ) PMID:18472403; (NF stage 28, RNA in situ) PMID:18472403

Structure: mesenchyme
Portion of embryonic tissue consisting of loosely organized, undifferentiated mesodermal or neural crest derived cells, that have specific properties (they are migratory, have no polarity). Mesenchyme cells are incorporated into a wide variety of structures including connective tissue, blood, bone and cartilage as development continues.
Identifier: XAO:0003046
Parent terms: is a tissue
